# alkaline pH resistance: absent

Organism: Saccharomyces cerevisiae S288C
Source: Saccharomyces Genome Database phenotype annotations

The level of resistance to alkaline pH.

Genes whose perturbation gives this phenotype (1):
- TOR2 (phosphatidylinositol kinase-related protein kinase TOR2): reduction of function, classical genetics, unable to grow at pH 8.5, as opposed to tor1-Δ where growth is increased PMID:38415789

Further genes annotated to more specific terms (1):
VMA10

Child terms with annotated genes: alkaline pH resistance: absent (calcium dichloride) (1)
